GO term: dITP catabolic process
Species: Schizosaccharomyces pombe
Database: Gene Ontology annotations
Description: The chemical reactions and pathways resulting in the breakdown of dITP, a deoxyinosine phosphate compound having a triphosphate group at the 5'-position.
Identifier: GO:0035863
Synonyms: 2'-Deoxyinosine 5'-triphosphate catabolic process; 2'-Deoxyinosine-5'-triphosphate catabolic process; deoxyinosine 5'-triphosphate catabolic process; deoxyinosine triphosphate (2'-deoxyinosine 5'-triphosphate) catabolic process; dITP breakdown; dITP catabolism
Parent terms: is a purine deoxyribonucleotide catabolic process; is a deoxyribonucleoside triphosphate catabolic process; is a purine deoxyribonucleoside triphosphate catabolic process
Aspect: biological process
Evidence codes: ISO sequence orthology

Genes annotated directly (1):
- dut1 (deoxyuridine 5'-triphosphate nucleotidohydrolase): involved in, ISO
